Relations of Homo sapiens PRDM10 in MSigDB transcription factor motif sets, through Pathway Commons

PRDM10 has its expression controlled by ALX1; AR; CEBPA; CREB1; EBF2; EGR1; EGR2; EGR3; FOXN1; GFI1; IRF1; ITGAL; LMO2; MYB; PAX4; PCBP1; PITX2; POU2F1; POU3F2; RUNX2; SP3; STAT4; TCF3; TRAF4; YY1.
PRDM10 has its expression controlled by ZIC1; ZIC2; ZIC3.